GO term: cellular response to muramyl dipeptide
Species: Canis lupus familiaris
Database: Gene Ontology annotations
Description: Any process that results in a change in state or activity of a cell (in terms of movement, secretion, enzyme production, gene expression, etc.) as a result of a muramyl dipeptide stimulus. Muramyl dipeptide is derived from peptidoglycan.
Identifier: GO:0071225
Parent terms: is a response to muramyl dipeptide; is a cellular response to nitrogen compound; is a cellular response to oxygen-containing compound
Aspect: biological process
Evidence codes: IEA electronic annotation; ISS sequence or structural similarity

Genes annotated directly (1):
- ARHGEF2 (Rho/Rac guanine nucleotide exchange factor 2): involved in, IEA; ISS

Genes annotated directly: involved in, IEA (5):
- RIPK2 (receptor interacting serine/threonine kinase 2)
- PTPN22 (protein tyrosine phosphatase non-receptor type 22)
- NOD1 (nucleotide binding oligomerization domain containing 1)
- TRIM41 (tripartite motif containing 41)
- NOD2 (nucleotide binding oligomerization domain containing 2)
